Factor: NFYB (nuclear transcription factor Y subunit beta) (part 1 of 2)
Species: Homo sapiens
Database: GTRD 20.06
Method: at least one ChIP-seq meta-cluster of the factor in the promoter, -1000 to +100 bp from the transcription start site

Bound genes (5737):
TOMM40, HADH, SLAIN2, CEMP1, NASP, ENSG00000258982, ENSG00000259788, OAZ1, CEP83-DT, SP140L, MLXIP, ASAP2, OIP5-AS1, PFDN6, BCL2L1, E2F7, ZC3H7A, WASF1, FADS1, MIR4716, KIF4A, LINC00654, RN7SK, DYRK1B, FOXRED1,
ENSG00000251151, RAB3IP, RELB, LOC101926907, PER1, LOC105372321, ENSG00000187812, BMP8B, C5orf15, TRIT1, KPNB1, ZNF837, ST3GAL3, ZNF503-AS1, FASTK, JPT2, IPO11, ENSG00000267282, TAX1BP3, CEACAM19, PAQR4, GORASP2, ZNF627, EEFSEC, ST3GAL2,
NEK2-DT, AL132857.1, MGAT2, KLF11, FBXO5, WDR17, LINC02204, MIR4453HG, SLC39A1, CEP95, AC010969.1, TMF1, GYG2, AC008897.2, TPRKB, INKA2-AS1, KIF23, OSBPL9, EMG1, HSPA5, AC110285.6, MSL3, STN1, RPL18A, ZBTB11,
SIGMAR1, LARP1B, TRAPPC11, STIMATE, AC067930.1, ALYREF, WAPL-DT, CENPF, PIK3IP1, TPR, MAP1A, TMEM120A, TMEM115, LINC01644, LOC124907725, RARA, COPG2, IGF2BP3, AC126121.2, ENSG00000225981, TARS2, TUBA1C, WARS1, LZTS3, HDAC4,
EEA1, TIMM10B, RNF122, RNU1-1, HERPUD1, ENSG00000256209, SEPTIN7P13, PCGF1, SNHG19, AL161756.1, BUD23, SMIM7, ATP6V1E1, PHF5A, ENSG00000229703, EVI5, TAF1, AKAP5, ARID3B, IFT122, ENSG00000229582, SLC39A3, SLF2, CHEK2, WDR62,
CEP128, TMEM72-AS1, SCD5, TMED2, DNAJB13, ARHGEF25, MORN4, STIMATE-MUSTN1, AP4B1, LRFN4, CFL1P1, MRPS12, APEX2, CHAMP1, PHETA1, STC2, GEMIN6, GLB1L2, TTBK1, MTA2, LOC105370941, AC008655.2, H2BC17, ALS2, UTP18,
RNF7, PARP6, SKA2, PDP1, ENSG00000257379, ATP6V0A2, ENSG00000259595, IER5, LSM14B, OSTC, CELF6, MATN1-AS1, CDK2AP2, PSMA5, DPP9-AS1, FBXO34, FAM3C, CHAF1A, UPF3B, MSX1, DCTPP1, NDUFS8, ING2-DT, ZSCAN32, SLC25A5-AS1,
SLC2A1-DT, ENSG00000224505, NUCB1, PRPF31, FOXN2, HLA-DRA, ARHGAP4, CENPX, GORAB-AS1, ALKBH3, SIPA1L3, ENSG00000273025, ANKRD49, ZNF700, ELOVL3, LRRC56, BLM, DYNC2H1, RPL36AL, AKIRIN1, LMNTD2, PRRT2, PDK3, APC2, WHAMM,
MRPL28, AC005786.2, SLCO4A1, STARD5, OXSR1, ILKAP, WDR19, SAMD9, ABTB2, POLR3K, SETD5, CCNF, MMADHC, GPCPD1, UNK, ENSG00000246250, NUS1, LOC124904863, WRNIP1, FIRRM, CNGA1, TMEM94, CDC37, LINC01270, ABCC5-AS1,
PDCD6IPP2, TSTD2, LETM2, EIF3F, ENSG00000257135, FBXO45, GALNT18, PGBD4, BTN2A3P, SPATA2L, PET100, NRBF2, ACTR1A, WDR54, POLR1A, ENSG00000278862, CELSR3, HNRNPUL2, PRDM2, ENSG00000262304, ATP6V0B, WDR5B-DT, SIX1, ACSS2, RBM10,
RAD51AP2, SIRT2, MPDZ, PRSS16, NUP93, USP10, TOGARAM1, ENSG00000229715, DLG1, ATAD2, CDH22, ENSG00000120709, SMARCD2, PPP2R2D, AC104123.1, RSU1, MYADM, MICAL2, PGK1, BRD8, ENSG00000264920, ARC, BTBD18, FAM86EP, NSD3,
ENSG00000273340, LMOD1, CYCS, TNFRSF10A, FAM13A, GTF2A1, EMD, NLRP2, MAN1B1, CCDC8, ENSG00000283269, MTHFD1, FLYWCH2, GEMIN8, KDM6B, ZFP91, TUBA3FP, BOD1, AC073263.2, SPPL2B, FZD5, ZSWIM7, KCNJ8, NONO, ZBTB20,
APTX, NDUFAF2, CRYZL1, SLC25A1, TANGO2, RTEL1-TNFRSF6B, PTMA, ZNF324, BRCC3, ANXA6, ANKRD11, PPP1R12C, TMED1, TRAPPC6A, WIPI1, ZNF691-DT, PLIN3, CFAP58-DT, ARPC5, OAT, RN7SL525P, KCTD2, PRPSAP2, DNMT3B, PPP1R42,
MAEA, ZNF823, PANK4, ZBTB5, NCOA5, RAB4B, ENSG00000228015, ENSG00000279048, DLL1, TCAF1, DYNLRB1, SIK3, ATP2A1, NAT1, TATDN2, PRKAR1A, RNF34, FOSB, SMAP2, NDUFAF8, PDIK1L, ZNF681, TRIM24, IDH1-AS1, COMMD8,
ATPAF2, CXorf65, ETV1, SF1, ARPC5L, NKTR, GALK2, RPL9, LINC02105, MARCKSL1, LINC02213, ENSG00000220804, MTHFSD, ZNF136, ENSG00000254762, CREB3L2, APMAP, TUBE1, NKX3-2, RNF181, FN3KRP, ZNF250, TDG, RABAC1, SLC12A9-AS1,
BPGM, NOL6, SAP130, OR1AB1P, C8orf76, STPG1, EIF2A, FADS3, TIMM17A, RCN1, ZNF32, DNAAF3, AKIRIN2, HAND2-AS1, ACOT9, LOC105372705, RBM23, TP53I13, AC245052.1, MYRIP, GFPT1, TSPAN3, RHCE, VSIG10, DFFA,
ARX, TP53TG1, ENSG00000269476, SP9, C11orf24, LINC03102, RBM15B, CEP85, DNAJB12, OSER1-DT, LINC01446, AKT1S1, SAR1A, ENSG00000245750, PDCL, SMARCAL1, PNP, SSBP2, BRD2, ETV5, TMEM218, PRDX5, CEP350, DRC12, PPP3R1,
PSPH, SYF2, RPRD1A, UNKL-AS1, FZD2, DNAJC27, TBPL1, VCPIP1, GALT, TMED9, RAD51B, RSBN1L, CDC6, BRMS1L, CCDC137, SYMPK, LPXN, EIF5A2, DNAJC3, NFATC3, IST1, TMEM86A, FBXO31, ECE1, ARMC6,
RMND5B, L2HGDH, ADISSP, DCAKD, MAFTRR, CENPL, CPT1A, GLTC1, RPL35A, ZNF548, UBAP1, NABP1, REPS2, NFYA, RPS6KA2, KMT5C, ENSG00000267002, ZNF257, SSX2IP, ATP1B3, AC103724.3, TXNL4A, MIR638, UBE2S, WDR26,
IL4R, PAX6, ULK4, FOXL2, RGS9, SPACA5, HMGN5, ZNF433, ENSG00000279584, ENSG00000133961, FBXW7, ANKRD28, LTBP4, LINC01215, PSMC3, MSH2, TNFRSF10A-DT, PSAT1, SACS, SYDE2, FAM43A, RAB5B, SEPTIN5, LENG8-AS1, TMA7,
IZUMO4, ALG3, ARID4A, CEP83, ENSG00000273654, KANSL1, WASF2, ORC2, STARD3NL, DEXI, UTP3, GMDS-DT, HNRNPUL2-BSCL2, FASTKD3, CFL1, AL138762.1, SHLD2, TTK, CCDC85C, ENSG00000278773, NPRL2, ENSG00000258325, ZNF460-AS1, INTU, PHC2,
DNAI3, ENSG00000228393, MIR378D2HG, ANKRD9, CNST, SRD5A3-AS1, AMMECR1L, LINC02139, DNM1L, HSPA1A, SLC25A3, CCNB1, HNRNPDL, MGRN1, WWP1, TMEM91, AMDHD2, C14orf93, CHFR, PODXL2, SLC20A1, TTC16, ENSG00000205534, PNPLA2, ZNF721,
RPN2, UBXN11, LOC107985532, PNRC2, ENSG00000255376, ATG4C, TXNIP, OIP5, TCTA, AL139142.1, THOC1, UNG, SAMM50, ENSG00000277072, TRAPPC2L, ORC1, ENSG00000260352, DLX4, FAHD2A, NFATC2IP, THEM4, NCAPD3, ZBTB32, FAM174C, FNIP2,
ENSG00000225779, CDR2-DT, UPRT, KLF1, PDCD2, CEP41, ZNF394, GLCE, CCDC191, ESR2, AGPAT5, CDKN2C, CYLD, HNRNPAB, VASH2, NLRP11, KRABD5, SAPCD2, CLASP1, HSPB6, MBOAT1, ZNF503, CCDC32, SZT2, ZNF675,
PICK1, FAM110A, FAM117A, PLCXD2, TGFBR1, TRNP1, ENSG00000253695, BSG, AKAP8L, TEDC2, HOXB3, CFAP43, PSMA3, PPM1B, DNAJC27-AS1, ENSG00000260526, ABCB8, CDV3, ENSG00000273049, HIRA, ENSG00000283403, EPC1, NFE2L1, GLYR1, ENSG00000233396,
CGRRF1, ZNF594-DT, SIX5, AL360268.1, GLO1, CLK2, CYP39A1, GDPGP1, TMED5, ACTB, TMEM167A, TAF1B, HTT-AS, ZNF440, ACAD10, WDR74, ZNF277, RAB8A, ENSG00000283253, ENSG00000268400, PCYT1B, RNF169, CTR9, PSD2-AS1, LRRC23,
TOMM70, USP1, DNAJC8, AC132872.1, ENSG00000253618, PRDX6, RPA1, FMN1, MAFK, ORAI1, ENSG00000171570, HEXIM2, MTFR1, RIDA, DERL1, TM2D2, UQCR10, ENSG00000249237, GTF2IRD1P1, UNC13B, NUDCD1, ENSG00000229947, ZNF263, ACBD4, ATP8B3,
ZNF66, ENOPH1, DPY19L3, ENSG00000223653, ATP6AP1, RNF31, RPSA, LOC124902769, EIF4G2, CCDC134, ENSG00000268744, XRCC1, LHX1, MMAB, PPAN, NAP1L2, SLC25A37, ENSG00000279407, APPL1, PWWP3A, EML6, SEC11A, CASTOR1, KATNAL2, AANAT,
MARS1, ENSG00000249572, ENSG00000280132, LINC00471, CROT, LMBR1L, FMO4, RAD21, DKK3, ZNF283, ZNF556, FYTTD1, MAN2A1, GATA3, DCAF4, LMBRD1, DUSP16, MMD, B3GNT3, CDCA4, VPS35, HERC3, DXO, GSTM2, LGALS1,
ARMC9, PDK4, ENSG00000244573, AGPAT1, NKAPD1, LOC791091, SPTY2D1, ST6GALNAC4, TNIP1, MIR3189, ENSG00000196301, ADRM1, ATG4B, SCYL2, DYRK1A, MIR22HG, ENSG00000232783, CBR1, SLC25A17, TPRG1L, DYNLL2-DT, CREB3L4, TMX4, PPP2R2C, KIF21B,
JAG2, DLX1, LRG1, PYM1, YIF1A, AL161785.3, PHOSPHO1, SH2B3, S100A11, MIR4470, OARD1, BMP6, CGGBP1, CORO7-PAM16, GTPBP3, ISCA1, WDR3, ENSG00000279283, MTOR, FOXK2, ARHGAP26, CFAP184, PTDSS2, TCEANC2, AL021878.2,
PALS1, ZFAND6, ENSG00000279753, TUFT1, ENSG00000254483, MCCC1, RNU7-1, LOC100652758, CENPC, MIR210HG, AC010319.3, ENSG00000230021, ZNF416, EDEM1, MIR9-1HG, TRIM69, GTF3C1, ASTN2, HMCN1, PTGER4, GPR137, WHRN, ENSG00000234509, UBALD2, KDM4A,
OTX1, GPR3, NFKBIB, LOC101928053, CHD6, LOC105372430, SNORD42B, PLOD3, DUSP8, CCT6P3, LINC01572, NRDC, LBHD1, DKC1, GSK3B-DT, FAM193A, HES4, AL137802.2, KBTBD6-DT, DNAAF4, ZMAT5, AC008734.2, TP53BP1, ENSG00000264538, OTUB2,
CEP126, HDHD5-AS1, ZNF493, AC005523.1, SSX9P, PHF8, MVD, EPHB3, ENDOG, MDGA2, ZNF554, KIF11, EPHB4, GPHRA, THPO, DDX11-AS1, AL691403.2, ETF1, DHODH, AL596094.1, HDAC4-AS1, MBD3, CD37, MAPRE2, SAMTOR,
CNTD1, WDR89, ENSG00000269514, ENSG00000261431, LTV1, FTH1, KCNN1, TPST1, SF3B2, CFDP1, ATF7IP, TMEM263-DT, GPSM3, DENND2C, STK38L, AP5Z1, TERB2, TDRKH, CDK19, HOMEZ, STK32C, ENSG00000272556, FAM117B, GYPE, TMEM126B,
CUX1, CLSPN, GPSM2, EIF3M, DGKA, SMG7-AS1, AL731577.2, PLCD1, MTR, ELK1, HYKK, FASTKD1, AL355297.2, VPS11, FZD4, LNPK, TYW1, PDIA3, ZBTB37, DPYSL2, C1QL1, CHSY1, FGF22, RPS5, PCNX3,
PTPN6, PAF1, HNRNPA1, ENSG00000227271, MEX3C, PARPBP, HEXIM1, POLR2B, MRPS18A, INTS7, OR2I1, Z93930.2, AL590714.1, ZBED5, TNPO2, LDLR, HMGN2, SLC26A9, DCXR-DT, COPS7A, ENSG00000256407, DLG3, FNDC3A, AVPI1, PUM3,
ZNF397, DEF8, ENSG00000214189, NOVA1-DT, PIP4P1, FAM53A, KLHL24, SMG7, PBX3, ETFDH, USP49, ENSA, MIR933, PRMT2IP, CFAP126, ENSG00000203709, COPZ1, KIAA1586, KIF18B, DNAJC3-DT, ENSG00000258677, BISPR, P3H1, CHMP4B, GPR63,
GRN, UGDH, BMAL1, C11orf65, NUCB2, SIGLECL1, LINC01639, STAT2, RECQL, PHF13, ABCA7, SEC1P, ANKZF1, ENSG00000228175, ELL2, CEP68, ZNF77, MYDGF, DARS2, LINC01431, NR2F2, RANBP1, DPH2, PHPT1, MINDY2-DT,
POLRMT, SLC25A23, RSBN1, EVI5L, ITGA9-AS1, TOMM40L, LRRC8D, SGO1, NUMBL, CCDC60, LCMT1, ID2-AS1, ENSG00000251111, MARCHF3, PRKCSH, RLIM, TPRA1, TULP3, SRSF7, ZNF563, SLC25A35, RSPH4A, PHF1, LINC02074, AC007861.2,
ZBTB35, IQCC, EFCAB14, NXT2, TRIM5, IFT57, FHIT, DAPK3, TAF6, ENSG00000215146, COX17, SCN9A, SLC17A7, SEC31A, NEUROG2, BLOC1S3, SRRM1, ACACA, PHF14, KLRD1, THAP9-AS1, AC083880.1, CPEB4, MAGT1, MED21,
RSPRY1, ERVK3-1, AL080276.2, HDGF, TMEM170B, THADA, ENSG00000063587, FOXC2, ZFYVE28, PPP1R12B, C2CD3, MTURN, ENSG00000267385, LINC02403, BTG1, ZNF652-AS1, DGAT1, AAMDC, NTAQ1, ZNF587, DHFR, IQCB1, TBL3, DNAJC30, NANS,
AC090826.2, ENSG00000271888, EARS2, PGRMC2, NAA60, RABL3, P2RX6, SFR1, ATP7B, HOXC10, CCDC13-AS2, AC122688.2, MED24, MECP2, CWF19L1, CTSB, U2AF1L4, UBAP2, SUMO2, MYL11, ENSG00000245958, DNAI7, MIR181A2HG, C9orf85, KIAA0319L,
SLC28A2-AS1, ENSG00000262434, DCLRE1C, LINC02210, NAPRT, PDZD11, LSM6, FOXD1, DLG1-AS1, ARAP1, FBXO16, AC090358.1, RAB39A, PLCG1, PPP6R3, LINC01582, SUMO3, KATNIP, OR8A2P, ZNF101, PIPOX, ORAI3, RPS24, RNF157, RPS9,
SLC25A29, DGCR2, TBCC, MNS1, ATF4, CYB5R5, TOP2A, KLC4, RGL1, RNASEH2C, RPS19BP1, ZMYM2, HHEX, AGMO, SPEF1, MARK3, CTNND1, ENSG00000216775, CCNB2, RITA1, BLOC1S5-TXNDC5, CDK4, SMIM13, ENSG00000282988, PNPLA8,
ENSG00000267265, ZNF460, SPTLC2, UBAP2L, ZNF497, ENSG00000283549, AL358473.1, CENPK, CAMKK2, TOP2B, OTUD6B-AS1, EIF3H, PSENEN, ENSG00000186184, NOP14, KBTBD3, SLC25A28, PTPDC1, SEC61G, PRPF8, SEPTIN7-DT, ARRDC4, RPL6P16, GGNBP2, FAM120AOS,
AIMP2, SUGP1, KCNH2, CCT2, SNORD3J, SPAG7, TRIM32, EFCAB12, DDX42, ENSG00000231840, LINC02018, GPR137C, ZBTB7A, TARBP2, CENPA, MIR4514, SKIC8, DIABLO, LINC01404, ZNF24, DBI, CASP8, LRIF1, ENSG00000276805, ZNF664,
ENSG00000259053, AHNAK2, RNU4ATAC, PXN-AS1, ORMDL3, RGS3, PMS2, GCH1, COQ8B, ZBTB21, TMEM33, OSGIN2, OSR2, LINC03100, KLHDC10, PCNT, KLF6, MTFR2, ENSG00000236617, DLG4, HABP4, ZNF107, GAN, RAB40B, ASPH,
ENSG00000260565, MZT1, FAM162A, C19orf44, ENSG00000255234, CELF3, SUZ12, NDUFA6-DT, MCM8, AFG3L2, ZNF789, FKBPL, TOX4, USF1, ATAD3A, GSK3A, PYCR2, CDK5RAP3, PARD6A, ZNF326, SSX5, RGS2, KPNA4, AC004466.2, C1orf159,
RN7SL685P, CLPB, TRIM68, AC090607.5, ENSG00000176700, TSPYL1, SWT1, TSLIG3C, ID2, SCOC, MGAT4A, RNASET2, BTG2, DVL2, H2BC12, CRKL, LINC02579, AKR1E2, PRSS3, LINC01124, TPP2, GHET1, PCYOX1L, NUDC, NLGN2,
ASL, PPP4R3B, ENSG00000223478, AC087752.3, ZCCHC2, KLF7, MAST3, BET1, SLC2A12, RHNO1, STT3A, GCHFR, TMTC3, ENSG00000271849, LDHB, ABCF2, RBMXL1, LINC02356, ENSG00000223797, FGFR2, SNAI3, MFN2, PAAF1, ENSG00000203804, ADIPOR2,
OSGEP, LIN7B, RHEBL1, PRDM10, RNF167, ACSBG1, IZUMO1, ENSG00000273217, ANAPC5, ARFGAP1, OVCA2, CGB2, FAM222B, LONRF1, LOC124904795, MAN1B1-DT, TTLL13, INTS6, PORCN, LOC101927687, ARMC10, PPIB, ARG2, ASF1A, OSBP,
IL11RA, TMEM192, DNAJB1, BCL7B, DAXX, ENSG00000270607, TBCEL, MAZ, MED29, ZNF490, MIDN, ENSG00000255439, USP21, TUBB3, ENSG00000255198, MIR5191, UVSSA, DHX34, TRAF7, KRT18, NDUFV3, SNHG5, UGDH-AS1, MORN2, KLHDC3,
CENPM, SERPINI1, YPEL1, UBE2I, RMDN1, RPL28, CENPQ, MYL6B-AS1, KCTD9, INPP5K, ENSG00000283251, SCAI, ZDHHC13, CCDC28A-AS1, PLEKHA4, MEPCE, BCAS3, CTSV, TMEM243, MICB, ENSG00000281348, CALN1, SPCS2, RUSC1-AS1, AC093503.1,
CDC14B, HSPH1, NFKBIZ, MSTO1, STAT3, FAM185A, ZNF443, TMEM67, PPP2R1A, RBM14, CDC50A, RDH13, IQCH, CBR3-AS1, ONECUT2, HELQ, AC034206.1, SLC43A2, EFCAB11, SPSB3, AC131212.1, EPAS1, AC010997.3, ENSG00000204110, TOM1L2,
ZNF76, ATP5PB, CUTA, CHLSN, CD46P1, ENSG00000264813, ESPL1, WASF3, RANBP10, MEIS1, GDF11, CLSTN3, ALG12, CTDP1, ARL17B, SEC61A2, GMFG, LCMT1-AS1, F10, TXN2, NET1, NSD2, LCMT2, GDPD5, RCN2,
SFT2D3, ATXN7L3, GPT2, NF2, YPEL3-DT, POGZ, CSNK1G2, PRPF38A, ACSL4, FTL, UQCRB, ZNF10, PROSER3, ACSM3, NXT1, UCK2, ENSG00000283189, CARD8, BLVRA, VCL, METTL13, CCDC88A, POGLUT2, CERT1, ZNF17,
KRTAP5-AS1, PTP4A2, AC009163.7, KIF1B, MATCAP1, NMRAL1, ZNF436, CORO7, ENSG00000279455, AC004895.1, STK10, ENSG00000223831, ISYNA1, RFC5, ENSG00000228404, RND1, AL138895.1, ERP44, CECR2, VGF, POLL, ENSG00000179082, ENSG00000268975, DDX53, LMO4,
CEP20, ZDHHC16, PNPLA4, RHOBTB2, DEDD2, TNRC6C, DNAL4, AL365295.1, DCAF1, ENSG00000182912, OCEL1, CNTRL, TMEM53, FRMD5, QRSL1, PNPO, DNAJC1, SPC25, DUSP13B, DNM1, FAM217B, NAXD, MBD6, MTHFD2, MAU2,
OS9, DOHH, LOC100133225, DDIT3, AFMID, ARNT, BCL10, LMTK2, ARHGAP33, PSMB10, MIR449C, RERE, CYC1, RHEB, STAG3, KCNQ1OT1, AC084125.1, RASSF7, NYAP1, IRX5, ADIPOR1, SLC60A2, ELP1, PIM1, OXR1,
SOD2, ESCO2, TRMT2B, AC008641.1, SAT1-DT, H1-2, HS3ST3B1, TLE4, CEP89, UBE2O, C16orf46, IMP4, HSD17B8, RNF214, POLR1HASP, CLUHP3, HS2ST1, XKR9, ZNF862, SLC25A36, DYNC2I1, DHX29, TMEM222, TRPT1, HYOU1,
RNF40, CCND3, CLCN3, SLC25A44, ENSG00000255513, ENSG00000282870, RTN4, COQ7, UBXN4, PDCD10, GINS2, ZNF695, POLK, AC021818.1, B3GNT2, ATAD3B, NEK2, ST3GAL5, FAM204A, SEL1L, ENSG00000237753, EIF2AK3, LCA5L, RAB3IP-DT, ODR4,
ERMP1, MIR4449, POLR2G, BRCA1, SLC30A9, FUCA1, ZNF543, Y_RNA, MAST1, KLF10, ZWINT, ENSG00000267314, MRPL4, CDC14A, NDUFA8, PLA2G15, TERF1, ANAPC11, MXD3, AC009478.1, CIART, AC008875.1, FCGR2A, EIF5B, MYC,
BNIP3L, MPHOSPH8, ENKUR, MTPAP, ENSG00000280129, ZNHIT1, ZNF688, AC079834.2, DDX23, MSANTD4, APC, UBE2W, RAB6A, UBE2U, RUNDC3A, MAPDA, PIP5KL1, SPC24, ENSG00000261242, LINC02432, ZSCAN22, SNX32, RGS9BP, TTF1, ENSG00000282996,
ENSG00000163602, SLC50A1, TECPR2, DHFR2, NUTM2A-AS1, ZNF670, ALG11, TMEM231, AC114956.1, PIGS, PPFIBP1, RBM48, SLF1, TP53, IL10RA, LINC01511, DHRS2, ENSG00000272752, KATNBL1, AC013565.3, SEC11C, DUSP10, C1GALT1C1, MAN2B1, ENSG00000228327,
ENSG00000267261, MIR191, C19orf38, ARHGAP19-SLIT1, SLC1A5, FNIP1, ARID4B, ACAA1, ATP5MK, YPEL3, H2BC18, IFT20, ACBD7, RAB5C, FZD7, SAXO6, GRPEL1, DBT, RNF44, IVD, IRGM, RPL36AP48, GLS, ENSG00000234391, ENSG00000279326,
PORCN-DT, NUP37, DUSP23, AL732314.6, AAMP, ZCCHC17, TCERG1, TMEM238, SMYD3, LLGL1, BCL2L11, ENSG00000283580, COQ10B, ELOVL1, ENSG00000196826, CTDSPL2, ATXN2L, ARHGAP29, UBR2, UBN1, RMI2, MRPS30, WFS1, LOC101929536, ZFAT,
BRD3, TPT1, L3MBTL2, KPNB1-DT, SLC35A4, H2AC6, TALDO1, RAB28, RAMACL, AC106744.1, FOXM1, ENSG00000229539, CBX5, RCOR1, SLC25A25, TASP1, ENSG00000156273, KAT7, PPFIA3, DLX2-DT, TRIM45, DNAJC16, ASF1B, ENSG00000159239, LMNB1-DT,
ZBTB40, ERBIN, PPARD, STAP2, ZNF776, COX14, NQO1, FKBP5, PSME2, TMEM129, ENSG00000200084, WNT3, ELOC, TTLL1, LINC00624, BSDC1, ENSG00000277108, RTN4IP1, LINC01260, XPO6, ATG4A, LZIC, SESN2, ZNF225, ENSG00000261147,
NR2F2-AS1, YY1, ERGIC1, SWSAP1, ZNF833P, ZSWIM8, CALR3, SCD, CTPS1, CCT7, SORBS1, ENSG00000268750, ENSG00000275784, INTS8, TMEM198, TSSC4, UXT, NDUFA11, SAP30L-AS1, ZNF628, TFCP2, LACTB2, MIS12, ENSG00000277782, BLOC1S6,
MIR451B, NSMCE1, FZD4-DT, CKS2, NATD1, MPZL1, LIAS, ANXA1, ENSG00000275359, CCDC148, PEDS1-UBE2V1, RPE, MRPL2, SEC23B, HDAC1, ARL16, ZNF594, ACTR1B, NDUFA5, CLCC1, AC022784.3, ENSG00000240050, TIMM10, MRPS27, KPNA3,
CEP131, MAPRE3, MSRB1, TRAFD1, RAD52, ZNF143-AS1, ENHO, FAHD1, EBPL, SNRPF-DT, ARL15, GOPC, ASNS, VRK3, CHD8, CIC, JMJD6, WDR5B, TNRC18, ENSG00000228288, MORC2, SLC25A6, ENSG00000064489, LNX2, TSACC,
RBMX, RPL27, DYNLL2, UNKL, MTCP1, AP2A1, TESK2, RNF32-DT, GPATCH8, ENSG00000267335, OGFOD1, IDH3G, DCTN4, MRS2, ATP6AP1-DT, UBE2C, CBFA2T2, PROCA1, KNTC1, IL11, RPS15AP37, ACOT2, MRPS18C, RAB10, DCXR,
SCUBE1, RHOF, CNN1, TBC1D31, ITK, PRXL2B, SDF4, CCNB1IP1, PRC1, LINC01315, RDH14, PRPF40B, CFAP263, MCM4, UCP2, CCDC90B, HBA1, PTCD2, TXLNA, B2M, SP5, UQCC6, NAGLU, DAG1, PITRM1,
CHP1, CIB1, NSFL1C, HSPA5-DT, COQ10A, SUN1, KCTD7, SP2, HNRNPH2, AC064834.1, NRGN, AC074050.2, LRRC46, RACGAP1, ABCC5, TJP3, LCLAT1, CYP51A1, ETAA1, RWDD1, AZIN2, DRC9, ZFP36L2, SNRPA, ENSG00000260927,
LAS1L, HSD17B12, PNN, PHGDH, CYP46A1, RTF2, TADA2B, ENSG00000267383, AC073389.1, DCLRE1B, ZNF771, SLC43A1, FAM76B, ENSG00000280893, CFAP20, PIP5K1C, FDPS, NBPF25P, ARRB2, SELENOI, POLM, CCDC92, UFD1-AS1, GTF3C6, PTBP1,
RPL23A, RECK, HDAC6, H2BC26, RFESD, RIMKLA, TTC23L-AS1, GCSH, EP300-AS1, ANKHD1, RARS2, DDX39A, DGLUCY, RETSAT, SPAG9, AP3M1, AC123912.1, LIX1L-AS1, CC2D1B, STRN, TMTC4, DACT3, CYTH1, HOXB6, NUDT16L2P,
PLA2G3, GNPDA2, IER5L, TRIM36, EP400P1, UBE4B, TMEM45A, ENSG00000279605, NQO2, DCAF15, CHCHD3, NHERF1, MROH8, MRPL20-AS1, AASS, PTTG1, RTRAF, C5orf34, KLF4, DLGAP5, BBOF1, ENSG00000272869, GHITM, ENSG00000254518, SFPQ,
TCF3, PRPF19, ACTG1, ANP32A, ZNF444, PRKRIP1, ELP4, ENSG00000282381, SNX1, PKNOX1, ENGASE, CCDC186, CARS2, GDF15, NR2F1, EMSY, SGTA, MON1B, DNM2, SERF2, RPGRIP1L, ENSG00000267321, TSEN2, SSX1, EIF3D,
LINC00934, KANSL2, ENSG00000215447, OTULINL, CA5BP1, ACD, ENSG00000269307, AC016773.1, ZNF608, HEY1, RAB1B, SNAP23, RUMY2, PLEKHM1P1, RBM25, CCDC150, PANK1, RPS27AP4, SRP54, CENPE, NAPA, CMC1, MCM7, SMIM10L2B, AC134682.1,
GBX2, HES1, MPHOSPH9, PRPS1, CEP55, KANSL1L, MRPL18, AL031848.2, PACRGL, MRPL50, ETFB, FBXO34-AS1, MOSPD2, CBLN1, NAT9, DCAF11, ZNF280B, TXNDC12, CCDC28A, IMP3, ULBP2, EIF2AK3-DT, LOC105370921, ENSG00000256100, GPX4,
PABIR2, NPC2, ATF7IP2, GID4, GARNL3, SACK1D, DUSP7, RNU6-781P, RANGAP1, PNKD, COPS7B, PHRF1, TMED7, LOC101927993, SARAF, PRKACA, APBB3, GFI1B, ACAP2, IFT27, HSP90B1, SLC7A1, AGO1, ZSCAN31, DZANK1,
LOC124903629, RAB5IF, NUTM2B-AS1, TXNDC16, MMUT, CD70, MIR7845, ASH2L, CEP170, PPARA, PRKRA, OTUD6A, MICAL3, GNAI2, CISD2, YOD1, DELE1, SESN1, IGSF9, FBXO15, TACC3, SDHAF1, RBM5, STARD4, ZDHHC5,
NIPAL3, LOC105372480, LINC02506, ENSG00000279363, TSLIG1, GMNN, ENSG00000259316, NOVA1, CRELD2, LOC112268176, ENSG00000188223, NFE2L2, GBA1LP, STMN4, TPM3, LOC107986277, LARS1, H2AC12, LMAN2, ENSG00000256825, EOLA2-DT, ENSG00000268889, SAE1, PTK2B, ZBTB26,
ZNF189, GTF2B, MCM2, DCUN1D4, BBS10, SLC25A13, TMEM179B, TSR2, STAU1, ZBTB9, DNMT3A, AC010271.2, AC005520.5, POLG, SNORA50C, TRIM34, BIVM, PARS2, ZSWIM1, TREX2, AC012306.2, EFHC1, YWHAG, TRIM4, FAM199X,
PARK7, SUCO, SNX13, TEX2, MBOAT7, MRPL24, STARD7, BRD10, RNU6-92P, ENSG00000280117, ACOX1, SLC27A5, DDX50, JARID2, RPS6KL1, STAG2, CEP152, FBXO36, XRCC4, PDPK1, SLC25A4, GTF2IRD1, DIAPH1, SEC22A, H2AC15,
ENSG00000221891, LENG8, QTRT2, AC017083.1, WARS2-AS1, SSR3, NDUFAF3, NHLH1, MIA3, ENSG00000233203, CLHC1, DHX8, SRM, CTF1, MLF1, ENSG00000235084, PCLAF, ENSG00000223473, WBP11, MTO1, NAP1L4, HOXC6, CCNG2, REEP6, PMM1,
PPFIA1, LDHD, RBM8A, RAB32, SCAMP2, RHPN1-AS1, RUMY1, MRPL37, CHCT1, HEY2, ENSG00000269110, PSMB3, BTN3A1, TMPOP2, RUVBL1, HNRNPF, AL138966.2, TMEM161A, CNOT3, POLR3H, CREBRF, ZNF324B, ERCC8, ACAD8, PMS1,
NEU3, LINC01029, USP9X, NMNAT1, HAVCR2, CACTIN, SMYD4, MAP4, SDK1, PHB2, DEPDC1B, NDUFS3, BACC1, URB2, L3MBTL1, TBL1XR1, EBAG9, MIR4458HG, ZNF252P-AS1, VPS37C, EMSY-DT, BBS9, IRF2BP1, ZBTB7B, FGFRL1,
ENSG00000226445, MAN1C1, ZCCHC24, LEMD3, BBS7, C16orf95-DT, ZNF446, ZNF304, MUC6, FKBP4, FABP6, PPM1K-DT, SAMD4A, NDUFB3, MDH1, MBOAT2, PNRC1, ARID5A, SEPTIN9, H2BC8, ENSG00000276087, TXLNG, ENSG00000261884, CD101-AS1, SSBP3,
CDKN1C, YJU2B, SCARB2, CRAMP1, LGR4, AEN, RCL1, LTA4H, UBAC1, AC023509.3, POU3F1, NCBP1, DTYMK, BORA, CDC40, ZNF37BP, SAFB2, EXT1, CLN8, LEKR1, ZNF430, ALAD, PI16, TAF5L, RADIL,
ZFHX3-AS1, GOLGB1, ARHGAP19, POMT2, PLAG1, SLC67A1, EPG5, ZNF354B, CCDC71L, ZC2HC1A, SHARPIN, ENSG00000281311, AKIP1, MUS81, CALU, ZNF574, EIF4B, LIX1L, CYTH2, SLC10A3, NICN1, METTL23, TAOK3, ENSG00000254064, PLPP1,
AC090844.2, AOPEP, ENSG00000282836, ANKS3, TMEM30A-DT, ENSG00000270024, JSRP1, CKS1B, CCDC66, ZC3H6, ENSG00000237054, ENSG00000234142, MTERF2, HK2-DT, SNX14, PACS2, SEPTIN7P2, TCAIM, DUS3L, TWF2, MLLT6, H2AZ2-DT, XPC, EIF4G1, ZNF93,
BDP1, TP53INP2, LINC01535, ENSG00000274874, ITGAM, KBTBD4, ABAT, H2BC15, ZNF672, MED13L, ENSG00000268230, LGMN, NDE1, DANCR, RPUSD3, TIMMDC1, RSF1, ENSG00000245059, WNT9B, CLN6, RPA3, CDR2L, THAP4, PSMD5, ENSG00000230310,
WDR47, PLA2G6, ZBTB10, ENSG00000252211, SLC25A33, ENSG00000259164, OSBPL6, LMCD1, PDCD4, H2AC17, MOB1A, ZNF174, AC108865.1, FBH1, RSPH1-DT, LRRC27, FKBP14, CFAP299, LINC01778, TBX3, ENSG00000236200, FA2H, AF129075.2, ENSG00000245768, PSMA2,
AC104187.1, ENSG00000227543, ENSG00000233836, EBP, TCOF1, FAR1, GNAZ, ZBED5-AS1, PLPBP, TET3, CRLF3, UTP11, NFATC4, CA13, NIPSNAP2, CRTC2, ARL4A, YBX1, SH2B1, CATSPER2P1, VIPR1, SLC2A6, WHR1, SAT1, INIP,
SPHK2, C4orf33, CTNNBIP1, C2orf42, PCYT2, NOP16, ORMDL2, ENSG00000171483, NQO1-DT, HIST1H3B, AC092720.1, APAF1, SAP30BP, ZNF669, SHMT2, AC008543.5, TMEM143, ATG2A, IL16, KCNAB2, AC008280.3, COA3, SLC38A10, TRIB1, METTL9,
PDZD8, GLTP, TTYH3, ZNF165, ERBB2, ENTPD7, STPG4, AP1S2, SFXN3, STK11, RWDD2A, AC100778.3, RAET1G, HOXC9, TCF19, CYP4F2, COX6B1, DPAGT1, NHSL3, HNRNPC, SRP9, SIRT5, LIN52, AL008635.1, IRAG1-AS1,
AL162386.2, STAG1, MIR4726, TROAP, CYP3A5, PTPN1, GTPBP1, MSH3, TRMT112, CREB3L3, PJA2, CGB7, SETD3, MTCO3P12, ZGRF1, LIMA1, ATP5PD, RAD54B, NPHP1, MAP2K1, CNTROB, SLC1A4, UBXN6, LAP3, TRMT10A,
ZFYVE21, E2F8, LINS1, ENSG00000170919, UBE2F, RPUSD2, EMC6, BMP8A, IRF7, LINC03011, CCDC51, STIP1, LINC01694, LINC02169, HNRNPUL1, EML2, HNRNPA3, DSCR8, TUT7, PITX3, MRPL47, KMT5B, LINC02572, SNHG25, NAA40,
MUTYH, NBEAL1, TMEM245, HYCC2, ZNF322, GPALPP1, LINC02321, NR1D2, EIF1AX, POLD3, FBXL13, SIX2, SND1, CYP4F3, SENP2, SLBP, SLC30A6, MIR4466, ELMO2, TMEM97, KAT6B, RTTN, MIPOL1, PER2, ALDH3A2,
SUFU, RNF26, PLEKHF1, FCHO1, ENSG00000111780, DORIP1, DTL, HK2, USP42, ESRRA, ENSG00000233304, GLYATL1-AS1, EZH2, AKAP8, FGD6, DCAF6, ENSG00000278200, DCTN5, FAM216A, ASPM, ADARB2-AS1, ZNF18, ANKRD34A, AC022098.4, VPS4B,
PIM2, ENSG00000224157, SNRPC, TRAPPC1, DYNLL1, NEDD4L, HDGFL2, RBM4B, ENSG00000258384, HAT1, CCT6A, LIPT2, ENSG00000260992, TYW1B, LETMD1, CAPZB, ARMH4, MORF4L2, POFUT2, ZNF519, STOM, GID8, GATM, AP003419.2, MIR301B,
TFB2M, KLHL26, UBXN2B, LINC01011, LRRC51, CNNM3, FAM110B, ENSG00000213904, HSD17B4, GALNT9, ATP9B, MRPL49, HACL1, SNCAIP-AS3, MAML1, DERL3, KIF2C, PRKDC, GNA12, ATF7-NPFF, NSDHL, STXBP1, GLRA3, SIN3A, ENSG00000237436,
IPO9-AS1, INTS14, CANX, DDIT4, RFWD3, JMJD8, PACSIN2, LINC01972, KIFC1, ENSG00000268790, DEPTOR, ABCD2, IRF6, SYCP2, LRP4-AS1, BLZF1, SMUG1, CNGA4, LRRC74B, EGLN2, ZNF774, FER, YWHAZ, UBP1, PTCH2,
RASSF4, SNRNP48, PGP, ZNF33A, ZC3H15, LYPD5, FARP2, ZNF267, S100A13, KLF13, SARS2, INTS6L, CBX8, PPP2R3C, MTCH2, SPRYD3, ABHD17B, LINC00355, NACAD, NDUFB5, DDX19B, PGPEP1L, DOT1L, ENSG00000267395, NUCB1-AS1,
ZNF653, TSNARE1, TICRR, ENSG00000169093, CPD, ERV3-1, SLC4A7, INTS9, ZNF282, KATNB1, ZNF799, ENSG00000258704, PRMT6, BMERB1, LYRM7, BAX, ZNF785, TRIM59, TM7SF2, ZBTB47, TTC23, C2orf92, TNRC6B, SLC35A2, RNF141,
GPATCH2L, ZNF599, RRAGC-DT, HYLS1, DIP2A, JAKMIP2, RNF139, PSMA3-AS1, RNVU1-2, ASPSCR1, WDR6, NAGA, KPNA2, NTAN1, IPO9, GON7, AC134772.1, STARD9, SULT2B1, CCZ1, AC010654.1, H2AC9P, NDC1, STOML2, ZDHHC9,
ACVR1, XNDC1N, EXOC1, XAB2, AGTRAP, TSEN34, ECE2, METTL27, HOXB2, RHOB, TAF15, HSCB, WDR12, GATAD2B, ZNF709, NSUN3, VMP1, TIAL1, MAP2K3, RC3H2, PIK3R1, ENSG00000259088, PTCD3, RNA5SP404, NRSN2-AS1,
JOSD2, TDRD3, STIL, STAG3L5P, PPM1K, KIF5B, GSTA4, NFIL3, SSR4, CLPTM1, NFKB2, C2orf69, M6PR, ADGRL1-AS1, FKBP3, PCSK7, NDUFA2, MYCBP, LMAN2L, ITFG2, DEPDC4, ARID1B, AL023803.3, NDUFB11, OGDH,
LYSMD4, UBE2T, AP3M2, MAP3K13, ARHGAP11A, CDK10, USP32, PMF1-BGLAP, CD300LB, SBDS, FHIP1B, ENSG00000206145, NLK, ENSG00000267334, C14orf119, ENSG00000264772, ENSG00000164053, ENSG00000105793, SYNGR4, ADK, RCCD1, CDK16, FAF1, ATP1A3, TIMM50,
PIGN, ORC3, NUDT13, ORC6, LINC00665, ATM, HTT, PRMT5-DT, AC103876.1, LINC01647, ENSG00000116957, SIVA1, CETN3-AS1, H3C12, GPC1, PASK, ZNF48, IDI1, CNIH4, C18orf32, ENSG00000213160, SIK2, C11orf58, SPRY2, ENSG00000260219,
LOC124904613, LINC02985, BORCS8, LRCH4, KLHL22, PLIN5, PKN2, ACYP1, ENO1-AS1, TLE3, AL450990.1, MEGF10, MBTD1, BST1, KBTBD6, TUFM, ENSG00000245694, PHB1, METTL16, AC012313.7, ZNF503-AS2, HP1BP3, MIR210, SNRPF, ENY2,
EXOSC2, CDKL5, TRIQK, MRPS9, BABAM1, NOTCH3, SLC24A1, PCCB, ZNF558, ITPR2, C11orf98, EXOSC5, DHX35, TIRAP-AS1, BICRA-AS2, RAB30, ZC3H10, ZRANB3, ING5, ENSG00000255508, WDCP, ALDH2, C1orf174, SPINDOC, BTN3A2,
C8orf44, WDTC1, NRL, CBLB, ZNF766, RALGAPA1, MORN1, IVNS1ABP, CEP164, RABGAP1, PDCD11, SMG1P3, TMEM256, COX7B, GPR180, RETREG3, SMAD3, GZF1, QRICH1, PSMB8, EFNB2, CDC25A, THAP5, CFAP92, PMS2P4
